Disease: Pulmonary congestion
Species: Homo sapiens
Database: DisGeNET, all sources
UMLS: C0242073
Class: Disease or Syndrome

Score below 0.1, mostly text-mined (10):
ADK, BMI1, CAV3, SCARB1, CDK9, IL1B, LDLR, MIF, OSM, TNF
